Gene list: PMC7165319-3896263.f6.xlsx-List Of Significantly diffenent-Significantly Different Proteins Between AA Pool And CON Pool TEAD1
Species: Homo sapiens
Database: Enrichr library Rummagene transcription factors
Study: PMC7165319
Set type: gene sets mined from supplementary tables of open-access papers
Resource: https://rummagene.com/

Genes (182):
PSG7 SPART VAMP3 TMEM14EP COX7A2 SMIM5 ABHD14B GOLM1 CCNYL3 SLC6A19 LAMB1 CA3 SKIC2 UQCRQ CTAGE15 DPM1 SLC5A1 CTAGE9 SPRR3 PRSS1 ACOT1 GBE1 TMEM165 PHB1 FDX1
CEACAM6 CALU GDF15 PRSS2 CEACAM1 IGLL5 MGST2 DTYMK UNC13B ATP6V0C PSG4 PSG3 ACADL MUC13 SLC12A1 APOC1 SLC35F2 GALK1 BPNT1 EMC2 CLTA ATP5MK MPST COX7A2P2 PSG6
ATP5MGL MPDU1 CNTLN SLC13A3 HLA-DRB4 PTGR3 ASAH1 RPL35A BLVRB IFITM2 APOC3 SIRT3 MTX2 RPL12 LYVE1 UBE2L5 CTAGE6 RPS13 ITGA6 UBA7 SLC25A4 TMEM14B FTH1 ARHGAP29 SLC47A1
IER3IP1 HYI ASAP2 REG1A BAG3 MGST1 SECTM1 IFITM1 CAT APOC2 ACOT2 FLVCR2 PARVA GUSB C4B ATP5MG ILF3 LMBRD1 RAB9A TMEM14DP DPP4 DNAJC5 NUTF2 HLA-DRB3 SLC47A2
PLGRKT SMIM22 COA3 PRPS1 RNF213 EIF6 CTAGE8 NDUFB11 ASPH CEP162 ADD3 LIMA1 STOML3 CTAGE1 OCIAD2 CDK5RAP2 AOC1 CIAO1 CEACAM7 PDE4D PSMB9 IFITM3 CILP AQP1 REG1B
HSD17B10 PRSS3 C4A RANBP1 IGLL1 PHPT1 BRI3BP GPX3 TXN DYSF PRMT1 GSTT1 TIMM44 CFI PTGES2 C4B_2 TMSB4X SASS6 FXYD2 PSG9 RCN2 AHCYL1 DAD1 DHX9 RAB11B
LBP FN3KRP STX4 HLA-DRB5 LRTM3 CCNYL1 RDH13 GHITM ATP2B4 PRSS3P2 PSG1 ATP6V0A4 MT-ND4 TMEM67 TSPAN7 MIA2 HLA-DRB1 PDHX PSMB2 TMEM14C DOCK4 CLCN7 SLC31A1 TIMM50 PSMA7
CEACAM5 CTAGE4 CCNYL2 SMIM1 DERL1 UBE2L3 PSG8
